# RFX3-AS1

Organism: Homo sapiens
Source: Enrichr library lncHUB lncRNA Co-Expression
Set type: genes whose expression correlates most with the named gene across public RNA-seq samples
Resource: https://amp.pharm.mssm.edu/lnchub/

Genes (100):
- AGO3 (argonaute RISC catalytic component 3)
- ANKAR (ankyrin and armadillo repeat containing)
- ANKRD36B (ankyrin repeat domain 36B)
- ARID1B (AT-rich interaction domain 1B)
- ARL17A (ARF like GTPase 17A)
- ATM (ATM serine/threonine kinase)
- BAZ2B (bromodomain adjacent to zinc finger domain 2B)
- BRD10 (bromodomain containing 10)
- CARD8 (caspase recruitment domain family member 8)
- CARF (calcium responsive transcription factor)
- CCDC200 (coiled-coil domain containing 200)
- CHD9 (chromodomain helicase DNA binding protein 9)
- CLHC1 (clathrin heavy chain linker domain containing 1)
- CNTRL (centriolin)
- DDX17 (DEAD-box helicase 17)
- DMTF1 (cyclin D binding myb like transcription factor 1)
- DNAH1 (dynein axonemal heavy chain 1)
- DNHD1 (dynein heavy chain domain 1)
- EBLN2 (endogenous Bornavirus like nucleoprotein 2)
- FAM186B (family with sequence similarity 186 member B)
- GAB3 (GRB2 associated binding protein 3)
- GOLGA8H (golgin A8 family member H)
- GOLGA8K (golgin A8 family member K)
- GOLGA8N (golgin A8 family member N)
- GOLGA8O (golgin A8 family member O)
- GOLGA8Q (golgin A8 family member Q)
- GOLGA8R (golgin A8 family member R)
- GOLGA8T (golgin A8 family member T)
- GPR174 (G protein-coupled receptor 174)
- HMBOX1 (homeobox containing 1)
- HNRNPH1 (heterogeneous nuclear ribonucleoprotein H1)
- INO80D (INO80 complex subunit D)
- ITGA4 (integrin subunit alpha 4)
- KIF27 (kinesin family member 27)
- KLHDC1 (kelch domain containing 1)
- KMT2A (lysine methyltransferase 2A)
- KMT2C (lysine methyltransferase 2C)
- KPNA5 (karyopherin subunit alpha 5)
- LRRC37A (leucine rich repeat containing 37A)
- LRRC37A2 (leucine rich repeat containing 37 member A2)
- LRRC37A3 (leucine rich repeat containing 37 member A3)
- LRRC37B (leucine rich repeat containing 37B)
- LUC7L3 (LUC7 like 3 pre-mRNA splicing factor)
- MACF1 (microtubule actin crosslinking factor 1)
- MPHOSPH9 (M-phase phosphoprotein 9)
- N4BP2L2 (NEDD4 binding protein 2 like 2)
- NKTR (natural killer cell triggering receptor)
- NPIPB2 (nuclear pore complex interacting protein family member B2)
- NPIPB5 (nuclear pore complex interacting protein family member B5)
- NPIPB6 (nuclear pore complex interacting protein family member B6)
- NPIPB8 (nuclear pore complex interacting protein family member B8)
- NPIPB9 (nuclear pore complex interacting protein family member B9)
- NR2C2 (nuclear receptor subfamily 2 group C member 2)
- OGT (O-linked N-acetylglucosamine (GlcNAc) transferase)
- PHIP (PHIP subunit of CUL4-Ring ligase complex)
- PIKFYVE (phosphoinositide kinase, FYVE-type zinc finger containing)
- PNISR (PNN interacting serine and arginine rich protein)
- RBM33 (RNA binding motif protein 33)
- RBM5 (RNA binding motif protein 5)
- RFX3 (regulatory factor X3)
- RGL4 (ral guanine nucleotide dissociation stimulator like 4)
- RNPC3 (RNA binding region (RNP1, RRM) containing 3)
- RPAP2 (RNA polymerase II associated protein 2)
- S100PBP (S100P binding protein)
- S100Z (S100 calcium binding protein Z)
- SEC31B (SEC31 homolog B, COPII component)
- SENP7 (SUMO specific peptidase 7)
- SHPRH (SNF2 histone linker PHD RING helicase)
- SPDYE8 (speedy/RINGO cell cycle regulator family member E8)
- SPDYE9 (speedy/RINGO cell cycle regulator family member E9)
- SREK1 (splicing regulatory glutamic acid and lysine rich protein 1)
- SUGP2 (SURP and G-patch domain containing 2)
- TAS2R10 (taste 2 receptor member 10)
- TEX52 (testis expressed 52)
- TNRC6B (trinucleotide repeat containing adaptor 6B)
- TRIM66 (tripartite motif containing 66)
- TRMT10B (tRNA methyltransferase 10B)
- TSSK3 (testis specific serine kinase 3)
- TSSK4 (testis specific serine kinase 4)
- TUT4 (terminal uridylyl transferase 4)
- USP34 (ubiquitin specific peptidase 34)
- VPS13C (vacuolar protein sorting 13 homolog C)
- ZC3H6 (zinc finger CCCH-type containing 6)
- ZMAT1 (zinc finger matrin-type 1)
- ZMYM6 (zinc finger MYM-type containing 6)
- ZNF141 (zinc finger protein 141)
- ZNF169 (zinc finger protein 169)
- ZNF221 (zinc finger protein 221)
- ZNF292 (zinc finger protein 292)
- ZNF382 (zinc finger protein 382)
- ZNF439 (zinc finger protein 439)
- ZNF445 (zinc finger protein 445)
- ZNF493 (zinc finger protein 493)
- ZNF546 (zinc finger protein 546)
- ZNF660 (zinc finger protein 660)
- ZNF708 (zinc finger protein 708)
- ZNF782 (zinc finger protein 782)
- ZNF81 (zinc finger protein 81)
- ZNF852 (zinc finger protein 852)
- ZSCAN30 (zinc finger and SCAN domain containing 30)
